Organism: Rattus norvegicus
Source: Alliance of Genome Resources disease annotations
Evidence codes: IEA electronic annotation

Associated genes (1):
- Khk (ketohexokinase): implicated via orthology, IEA based on KHK (Hsa)

Disease: essential fructosuria
A carbohydrate metabolic disorder characterized by elevated fructose levels in the blood and urine following ingestion of fructose and related sugars that has material basis in homozygous or compound heterozygous mutation in KHK on chromosome 2p23.3.
Identifier: DOID:0111680
Synonyms: Essential benign fructosuria; fructokinase deficiency; Fructosuria; Hepatic fructokinase deficiency; Ketohexokinase deficiency
Parent terms: is a autosomal recessive disease; is a Fructose Metabolism, Inborn Errors
